Organism: Drosophila melanogaster
Source: Gene Ontology annotations
Aspect: biological process
Evidence codes: IBA biological aspect of ancestor; IEA electronic annotation; IMP mutant phenotype; NAS non-traceable author statement

Genes annotated directly (6):
- CG8060 (uncharacterized protein): involved in, IBA
- Itpr (Inositol 1,4,5,-trisphosphate receptor): involved in, IMP PMID:16899722; IBA
- norpA (no receptor potential A): involved in, IBA
- Plc21C (Phospholipase C at 21C): involved in, IBA
- RyR (Ryanodine receptor): involved in, NAS PMID:33838722; IBA
- sl (small wing): involved in, IBA; IEA

Further genes annotated to more specific terms (2):
Mics1 CG2076

GO term: release of sequestered calcium ion into cytosol
The process in which calcium ions sequestered in the endoplasmic reticulum, Golgi apparatus or mitochondria are released into the cytosolic compartment.
Identifier: GO:0051209
Synonyms: cytosolic release of sequestered calcium ion (Ca2+); cytosolic release of stored calcium ion (Ca2+); release of stored calcium ion (Ca2+) into cytosol
Parent terms: is a calcium ion transmembrane import into cytosol
Child terms with annotated genes: calcium export from the mitochondrion (2)
